Set: thiol-dependent ubiquitinyl hydrolase activity (GO:0036459)
Species: Danio rerio
Database: FishEnrichr library GO Molecular Function 2018
Set type: genes annotated to a Gene Ontology molecular function

Genes (46):
- usp16 (ubiquitin specific peptidase 16)
- uchl3 (ubiquitin carboxyl-terminal esterase L3 (ubiquitin thiolesterase))
- mysm1 (Myb-like, SWIRM and MPN domains 1)
- usp12a (ubiquitin specific peptidase 12a)
- cyld2 (cylindromatosis (turban tumor syndrome) 2)
- otub1b (OTU deubiquitinase, ubiquitin aldehyde binding 1b)
- otud5a (OTU deubiquitinase 5a)
- usp46 (ubiquitin specific peptidase 46)
- usp13 (ubiquitin specific peptidase 13)
- psmd14 (proteasome 26S subunit, non-ATPase 14)
- bap1 (BRCA1 associated deubiquitinase 1)
- otud7b (OTU deubiquitinase 7B)
- usp44 (ubiquitin specific peptidase 44)
- usp25 (ubiquitin specific peptidase 25)
- usp33 (ubiquitin specific peptidase 33)
- usp20 (ubiquitin specific peptidase 20)
- stambpb (STAM binding protein b)
- stambpa (STAM binding protein a)
- usp37 (ubiquitin specific peptidase 37)
- si:dkey-37f18
- stambpl1 (STAM binding protein-like 1)
- usp28 (ubiquitin specific peptidase 28)
- cyld (CYLD lysine 63 deubiquitinase)
- otud6b (OTU deubiquitinase 6B)
- usp8 (ubiquitin specific peptidase 8)
- otub1a (OTU deubiquitinase, ubiquitin aldehyde binding 1a)
- usp7 (ubiquitin specific peptidase 7 (herpes virus-associated))
- brcc3 (BRCA1/BRCA2-containing complex, subunit 3)
- tnfaip3 (tumor necrosis factor, alpha-induced protein 3)
- usp30 (ubiquitin specific peptidase 30)
- uchl1 (ubiquitin carboxyl-terminal esterase L1 (ubiquitin thiolesterase))
- yod1 (YOD1 deubiquitinase)
- usp40 (ubiquitin specific peptidase 40)
- cyldl (cylindromatosis (turban tumor syndrome), like)
- josd1 (Josephin domain containing 1)
- usp47 (ubiquitin specific peptidase 47)
- josd2 (Josephin domain containing 2)
- usp32 (ubiquitin specific peptidase 32)
- uchl5 (ubiquitin carboxyl-terminal hydrolase L5)
- zranb1a (zinc finger, RAN-binding domain containing 1a)
- ankzf1 (ankyrin repeat and zinc finger peptidyl tRNA hydrolase 1)
- usp18 (ubiquitin specific peptidase 18)
- otulina (OTU deubiquitinase with linear linkage specificity a)
- atxn3 (ataxin 3)
- otulinb (OTU deubiquitinase with linear linkage specificity b)
- zranb1b (zinc finger, RAN-binding domain containing 1b)
